Organism: Homo sapiens
Source: GTRD 20.06 (part 2 of 4)
Method: at least one ChIP-seq meta-cluster of the factor in the promoter, -1000 to +100 bp from the transcription start site

Bound genes, continued:
IL5, ENSG00000254635, NBEA, BDKRB2, LOC124907890, DPH5, ENSG00000224467, IREB2, APOLD1, GAL3ST2, LINC02593, LOC101927687, ZNF26, ZNF277, GDNF, PANO1, SGPL1, TNS1, XKR6, ENSG00000100101, ULBP2, PGPEP1, SMPD4BP, PNPLA6, MRPS7,
ENOX2, ENSG00000248587, ENSG00000200084, KCNA5, NEUROG2-AS1, RCC2, CDKL5, UNC119, HILPDA, FOXO3, MSANTD2-AS1, ADCY3, AKAP10, KCP, TRIM21, ENSG00000111850, SIPA1L1, NRM, QRFPR, KIAA1217, CAPZA2, ZNF829, MAFK, RIMKLB, NCK1,
FAM149A, B3GNT8, TMEM116, CNPPD1, PAPSS2, ZBTB16, AC026688.2, MIR4449, RABGAP1L, ENSG00000267452, ENSG00000260007, RPS6KL1, SCUBE3, ENSG00000272661, GARRE1, UBE2G1, TIAM1-AS1, MIR23A, GATB, OSCP1, AC068724.1, ZBTB4, KDM2A, ENSG00000258748, LRIG2,
UBE2S, ATRAID, RGL1, DNASE1, MTOR, NANOS3, KPNB1-DT, SRRM5, PUM3, ANKRD1, MGLL, FAM110D, PPAN, EPM2A-DT, JOSD1, H4C2, FLAD1, ENSG00000242162, ENSG00000004866, EZR, CADM2, CD46, FARP2, ENSG00000272969, MBTPS2,
CDR2, MTMR4, RAB13, EGLN2, AC004257.1, TONSL, ENSG00000236008, LOC101928053, PRAME-AS, HNRNPR, TMEM232, TTLL1, POLR1B, ENSG00000214264, BAG4, DPH5-DT, ARHGEF19, ADPGK-AS1, AL353708.3, ENSG00000227803, SYCE3, FAM161B, MSMP, AC022154.1, PRICKLE2-AS3,
ELANE, ENSG00000257303, CETN3, OSBPL1A, AZIN1, ZNF655, LIPT1, EPHA4, PTX3, FOXD1, ENSG00000227959, SRF, PIK3CA-DT, DRAM1, ENSG00000279771, RBPMS-AS1, NABP2, TYK2, CCDC68, IPO13, HOMER2, APP, FGF5, ZNF799, GEMIN5,
SF3A1, FLII, TTC3, TSN, B4GAT1, DAP, TMEM47, ADD3, SYNE1, VIM, ENSG00000279886, EIF2S2, FAM89A, BCAR1, MEAF6, HSCB, CEMIP, TRAPPC6A, PLSCR1, GATA6-AS1, CEP76, LINC01152, NPAS1, RILP, CHD9NB,
AC087623.2, ADARB2, CASC2, PLEKHA2, LINC01376, CRACR2A, SYT9, CTNNBL1, CLN5, NR0B2, SGO1, AGTPBP1, CHCHD10, INKA2, ENSG00000274798, KCNK5, AL591845.1, SMIM14, AFG3L2, DHPS, ENSG00000223799, CELSR2, ENSG00000274874, LAYN, TMEM183AP1,
VAX2, STRADA, IBA57-DT, DHDH, GTF2F1, CCDC85C, SPHK2, RELT, ARRDC2, MINK1, AC083880.1, ALDH1A3, MLF2, STIM2-AS1, BANP, FANK1, OSR1, RBBP9, AL022724.2, PGBD5, MBNL2, AC022364.1, ENSG00000252139, TNFRSF14, PRAC1,
PYROXD2, ENSG00000281348, ENSG00000256514, ENSG00000263370, TAX1BP3, DUSP22, DROSHA, IZUMO1, RADX, TBX2, PSRC1, SSBP2, AL160291.1, CPNE1, DTX1, EPB41L1, PLEKHB1, COX6CP12, CELF6, ZNF276, BAALC, ZC4H2, CLCN2, BPHL, RPLP2,
ACAT2, BSCL2, SF1, CMTR1, FLYWCH1-AS1, MRPL24, ENSG00000232412, MAPK8IP1, CETN2, HECW2, MAML3, ODAD3, ATP7B, SULF2, ALG1L1P, ENSG00000276496, BAZ2B, CFAP144, RWDD3-DT, CA11, LOC105372969, HRH2, ATXN1L, MYLIP, AC104985.2,
PAQR7, RNF208, CYB5B, CEP192, ENSG00000258691, SELENOP, ARHGEF37, AC007193.1, EEF1A2, NUF2, GPR108, GSTZ1, INPP1, AC008735.2, ENSG00000249669, ENSG00000228432, CALCOCO1, CALB1, UBE2G2, FRS3, UBA3, FAM86B3P, GNL3, TEPSIN, GABRA5,
MLF1-DT, ATP1A2, PFKFB3, MARK3, SCD, RALGPS2, SHD, FADS1, LDLRAD3, SATB1, PCGF2, ENSG00000225422, CYP26A1, CXCR4, TEX19, HMGN1, CWF19L1, ENSG00000253125, MT-TY, ELOVL4, ATP6V0E2, HILPDA-AS1, MRPS35, NR4A3, RPE65,
IRS2, MPLKIP, LRRC19, ADRA1A, RAP1GAP2, TRPM4, LINC00707, SLC4A3, OSTF1, LANCL1, PSMC5, SGCE, HIPK3, ENSG00000234076, IRX3, ENSG00000165121, TSPAN13, ENSG00000237753, ENSG00000229388, TRDMT1, PTPRN, TMEM208, LRRC8D, SLC10A7, SHMT2,
TPRKB, ALG13, EID1, TFCP2, PCSK2, ZDHHC17, AL359764.1, UPF2, ENSG00000148362, NFATC4, ENSG00000245552, SNX14, QKI, SEC22C, ARHGAP10, CRYAB, ENSG00000279584, PSMD4, SNORD43, TSR1, ZNF7, CCDC38, ENSG00000254678, ENSG00000223478, LOC105371129,
OPTN, SFSWAP, XPC, LOC124902453, RNF34, HRCT1, CKAP4, TSC22D3, ENSG00000276670, CDKN1A, EPHB2, CTSD, CLTA, IRS4, ARPIN, GRK3, PPIE, FAM3C, PRPF38B, DDX39A, NPPC, EIF3L, GPSM3, LARS2, STX16-NPEPL1,
INTS5, ELOC, SH3BP1, POU4F3, RNASEK, COX6A1, BRICD5, MIB1, HNRNPA2B1, PTPRS, SLC22A11, EOGT, CGRRF1, LRRC49, TMEM38A, CCDC106, RDH5, COL16A1, ZIC2, ENSG00000273062, PLEKHJ1, SERPINH1, KPNA4, AC008667.3, SPIRE1,
RPL19P3, RFX5, CSGALNACT1, MLX, DLST, AC108142.1, RNF103, CREB1, AC009097.4, MARCHF8, MYADM, AC020658.5, JDP2, HAPSTR2, POLE, SNORA47, RBFOX2, VDAC3, UBE2E1, TTC9, SAXO4, LINC02985, TAF13, SKIDA1, TCEA2,
EEF1A1, FLOT2, AL359711.2, BBIP1, KCNN1, NTAN1, PEAK3, DPF1, PSMD3, METTL13, C2, NUDT19, DNAJA2-DT, PCMTD1, MAGI2, TCEA1, ESRP1, GDPD2, FBXO44, RSPH3, PDE5A, ENSG00000283411, STK3, MED12, LINC01600,
PRKRIP1, CCNY, LARP1, SEMA4B, FUNDC1, CPSF4, JAKMIP2, ACAP2, FUT3, FAS, GPC1, SYTL1, FAM3A, UGT3A2, GLMN, ZNF335, S100P, ARRB1, SHH, RASGRP2, MME, BBX, CACNG7, DMBX1, ZNF599,
CCDC127, ATP2C1, APLP1, CDC73, DISP2, DYNLL2, ATP1B3, AC243830.2, GPR19, STX16, SNAI1, DNMBP-AS1, NRSN2, RBBP6, ATOH1, ZNF823, DANCR, ZNF142, ORAI3, CDK12, CXXC5-AS1, LOC124903750, ENSG00000140650, RARS2, ENSG00000245322,
RAD17, ENSG00000229970, ARMC6, RP2, SNORA26, SNTG2, RAI14, CYB5D1, SEPTIN7, CDK6, AFF1, APH1B, BNC2-AS1, SNRNP25, ENSG00000279799, ENSG00000260774, SNORD60, MCRS1, CSHL1, LINC01703, ATG10, ENSG00000249846, TBC1D30, INTS4, ENSG00000257725,
RORA-AS1, ZC3H12A, GIPC2, CEP68, EMX2, ENSG00000267001, LYPLA1, GPT, LYPD1, JUNB, CMTM7, PDS5B, EOLA1, AL161756.1, LINC00460, UPF3A, CDK2AP1, EPB41, DXO, Z82214.1, SRRM3, FOXA2, EWSR1, RGS20, PLCD3,
LOC124901405, SEC24D, MIR4729, CDC14B, ENSG00000276089, NELFE, MTCL1, LPAR1, LY6G6D, RNVU1-6, FNBP1L, FAM86C1P, AC011731.1, VIRMA, DRC5, RARS1, EDARADD, ENSG00000267408, ARPC3, LRP8, RAB5B, LINC01117, FOXJ1, RB1-DT, RPL18,
DNAAF1, TSC22D4, TWF2-DT, SLC7A3, NDUFA3, EFHD1, LINC01843, PDP1, MRM1, PLEKHH1, AC007292.2, EGLN1, POFUT4, ZDHHC21, MIDN, ZNF668, SUOX, ENAH, THRB, ABT1, MRC2, COL18A1, AL662884.1, NUDT6, ZNF575,
TLE5, ADPRS, ASAP3, SMPD2, CDK17, AC090206.1, PARP11, TCN2, PPP1R3F, NCAM1-AS2, NDRG1, MIR4733HG, NDUFA6-DT, CFL1P1, RARA, TNXB, RPL13, PRAME, HYCC1, DNAJB5, GHRLOS, ENSG00000280177, KMT2D, COX10-DT, GUCY2D,
DNASE1L1, NNT, EPN1, FOS, DICER1-AS1, RABGAP1L-AS1, CPEB1, WNK1, EBAG9, LINC-PINT, TP53INP2, PROSER3, FGF8, HADHB, PRKAG1, ZHX1, ADAT3, CS, RPS17P6, FADS2, ERICH6, BRD2, ATXN7L3, PCTP, ARMC9,
ENSG00000254929, ZBTB44-DT, MYMX, USP40, LEPR, USP24, B3GALT4, CANT1, ZBTB34, JMJD1C, DOCK7, SMUG1, ENSG00000225938, PRTG, METTL1, APOBEC3B, CACNB3, FIRRM, INAFM1, RMND5A, RNF215, RHOF, LOC101927253, ACAP3, RPS19,
GDF7, PRKCZ-DT, ENSG00000254854, RPL17P8, B3GALT9, AC006299.1, SEMA6D, CHRDL2, TRMT11, ANKRD27, AL596244.1, TMEM100, SYDE2, GLI1, AL139412.1, ASB7, AC015802.5, GREP1, HSP90AA1, IQSEC1, ZNF764, GRIP1, JAK1, ENSG00000256632, ENSG00000223813,
BCDIN3D-AS1, ENSG00000214559, ZNF280B, AC074212.1, RRN3P1, ENSG00000269019, MICALL1, UNC79, ENSG00000277444, MT-CYB, PPP1R14B-AS1, MSANTD2, ENSG00000206120, ST3GAL1, AL513211.1, E2F3, PPFIA4, ISY1-RAB43, ENSG00000231840, RPH3AL, ENSG00000213568, PEBP4-AS1, LINC02387, RUSC1, RNF168,
INTS11, AVPR1B-DT, LMO4, PTGES, ENSG00000278334, ZDHHC18, JMJD4, ZMYND15, AGPAT5, MGAT1, NBEAL1, MATR3, KMT5C, KIF13B, SMYD3, MRPL11, PDGFB, MAPKAPK3, FAM199X, TRIM8, PRRX1, AC254629.1, SOX5, AC026954.3, EPCIP-AS1,
HERC5, SPARC, IFTAP, APOL2, ENSG00000255672, AC121757.1, MTMR1, PPP1R15B, IL18R1, DYRK1B, COL27A1, LGI2, PIPOX, ZNF398, HOXB2, HOTAIR, ZNF584, PCBP1-AS1, ENSG00000215447, GSG1, SELENBP1, AC020663.2, METTL16, C10orf143, PLCG1,
CHST15, C6orf120, AL109945.1, LOC105379699, FLJ12825, AK5, TRAF7, MIR4669, COPG1, AAMDC, PHKB, ROCK2, NOX5, MAPK10, ENSG00000258728, PRPF4, PNRC1-DT, CRIP2, CFB, SNUPN, DDX39B, BRPF3, AMMECR1L, SMYD4, TNNC1,
PITX1, HP1BP3, LGALS8-AS1, DMRTA1, CCDC82, ANKRD42, HOXC8, BTBD3, ANKRD9, DCAF8, ARID1B, PODNL1, ACADSB, OGFRL1, FKBP11, SYT14, GPHN, ENSG00000171570, ARMH1, ADCY5, FBLL1, COX5A, TIAM2, VARS2, SLC67A1,
ENSG00000280233, PRDM9, PROSER2-AS1, AC242988.1, KRI1, ENSG00000203706, ITGA11, TDP1, DIPK1C, LIN7A, CFAP298, SLC1A4, AK4, SMIM7, ZBTB37, FBXO33, PIEZO1, STT3B, CHORDC1, NBPF11, AGAP2, RWDD3, ZFP91, ADM, KIF26A,
TTC33, AL158151.3, LINC01159, GSTO1, STK38, TRAFD1, ZNF233, IKBKB-DT, AIRIM, CCDC9B, SHBG, SF3B5, RALGAPB, MOSPD1, FAM20A, RAD21L1, MED15, RASAL1, YIF1A, TPSD1, EPCAM, ENSG00000278918, ENSG00000215838, PKMYT1, MICAL3,
ENSG00000274934, RAMP2-AS1, DICER1, GID4, EIF5, NRDE2, PDGFA-DT, TRPC4, C10orf67, TMEM167B-DT, MIR4530, NUCB2, COL24A1, FASTK, PARP16, NFASC, MIR106B, TUBB3, USP12, PRKCA, GFPT1, GPATCH2L, LOC105378482, SPSB3, REXO4,
THEM6, SYCE1L, FBXO31, BMAL1, CAMSAP1, PSMB10, POGLUT2, TPRA1, SCAPER, FBXO48, ZNF8, TRIO, MIR6892, CPS1, NCKAP1L, SFN, CDK13, PKD2L1, ARHGDIA, KCNT2, ITPR2, FAM193B, GPR85, MIR4664, ENSG00000263237,
TGFB1I1, MACF1, DNM1, PIK3R1, HAND2, SPRING1, MCF2L2P1, ENSG00000269038, SALL2, NRXN2, NUDT11, ENPP3, AHRR, LPGAT1, CSNK1G2, ATP5MF, ENSG00000228350, AL117332.1, ENSG00000258790, PTHLH, ENSG00000258404, U2SURP, ENSG00000255104, RSAD1, TMEM26,
DNAJC25-GNG10, RPS6KB2, MALAT1, AGO1, PARP9, SCARA3, MYO9A, JPT2, ST3GAL5, TBL1XR1, MRPL53, AC009065.7, SLC27A5, ZKSCAN5, AL355001.2, PANK4, ZNF526, FOXH1, ZNF616, AL118558.3, HES1, MTMR3, CDK9, CNN2, AL022157.1,
ENSG00000267426, TCF7L2, GNRHR2, UBE2L5, ZNF345, NSMF, CERS5, RAB5IF, LINC00574, HMCN1, RN7SL521P, JAG1, TESMIN, MIR4521, SEC22A, ENSG00000228791, EGLN3, EFCAB13, SUB1, FAM110B, NECAP2, LINC00324, NME2, ENSG00000253720, MCAM,
ENSG00000260572, PLP1, ALKBH6, PPP3CB-AS1, CALCA, ENSG00000244627, RIF1, CEP290, RGMA, TMEM165, CLIC4, CCDC71L, RPS25, SH2B1, TTLL3, SLC25A26, AC064799.2, MYLK, VAV1, AC020922.4, ACVR1, ATL1, ENSG00000234928, TLX1, RETREG1,
SAMD14, AL020997.2, ENSG00000276678, MIR4754, LINC02043, DTNA, AC008622.2, ZNF56P, AC010913.1, SRSF7, AC016700.3, ENSG00000282996, MUS81, ALG10B, RPL28, TMEM123-DT, AC010336.3, ENSG00000206417, YRDC, ZNF444, ZNF688, AC079031.2, PTGES3, PSME3IP1, AC008507.2,
OLIG2, ZNF334, AL592430.2, ITSN1, ENSG00000264538, ENSG00000215154, CDPF1, SDF2, ARID4A, UTP4, WDR93, KIF7, FAM110C, COX7A2L, TNFSF15, TFAP2A, PAFAH1B3, PMEL, HCG11, FBXO34-AS1, DHRS4L1, UPP1, ING2-DT, CREB3L4, AP001160.2,
BLOC1S3, MIR139, SMG1, WNT4, GON4L, LOC124904695, PITPNB, CISD1, MRPL44, EEF1AKMT3, CREBZF, PLCB4, PARP4, ZNF503, NFE2, TOM1L2, TMOD1, TBKBP1, CBFA2T2, DALRD3, SCO1, ENSG00000278013, SLC25A23, SRCAP, AC090164.2,
EIF4EBP1, CRAT, CTXND2, APOBEC3F, AMPD2, ARPIN-AP3S2, LRRC8C, DONSON, ENSG00000224407, CAMK2N2, ERG, TRA2B, NPAS2, LOC105369728, SYNM, ENSG00000267282, STAMBPL1, SULT2B1, COA3, PGRMC1, APEX1, ZNF808, EOLA1-DT, SLC25A3, ENSG00000226864,
SIDT2, SLC2A4RG, GDI2, ARID1A, ZNF248, HSPA2-AS1, CLDN12, USP22, RAB11FIP4, NDUFAF8, ENSG00000264589, GMFG, NAGLU, ZNF646, CPNE5, NAPB, ENSG00000278963, UBAP1, IL6ST, SOS1, CNIH4, ENSG00000251680, PRSS51, NEGR1, MAP7D1,
RAB1A, OBSL1, FAM131A, CHRD, TLE1, VAT1, MTPAP, ENSG00000277502, ACP1, TMC2, C6orf141, GATA2, BMI1, TSPAN14, GLRA3, SLC25A27, KIF14, CBR1, MYRIP, METAP2, HOXC-AS1, DSP, CLIC1, SECISBP2L, C14orf93,
DPH6, PIP4P2, KDM4A, RCBTB2, RBM26, MAGOHB, SUSD5, DIAPH1, MRPS23, INPPL1, IGLV6-57, RPUSD1, PDE8A, EFEMP1, RGS17, LGMN, EIF3F, AMOT, MGAT5B, UBE2M, KIDINS220, ATN1, H2AZ1, PCBP2, AC012409.1,
INSR, AC012615.4, CYTH1, TMEM87B, REXO5, TRIM39, TK2, TMEM63A, NAP1L4, RTBDN-AS1, PLD1, AP006333.1, RNY1, TMSB10, CRB2, ZNF740, PPP1R16A, ACADM, EIF4E1B, PTGES3L-AARSD1, ROSSALIND, LINC02880, ENSG00000267595, PPP3R1, ZNF235,
GPC1-AS1, MATN4, ENSG00000188185, ENSG00000178081, SCYL2, TSGA10, RGS3, AL583852.1, LRRC74B, IGLV1-47, TGM2, MBD6, CFAP58-DT, SYN3, TRIAP1, ZMYM3, BRD3, ADGRE3, MYOZ3, HUS1, ARID4B, ENSG00000262678, KATNB1, SERTAD4, RGS19,
ARF4, AC008667.4, EIF3G, LRP10, SLC50A1, RPS21, MAST4, LYSMD2, DNAJC2, GNG4, SLC25A11, UBE2J2, AQP7, ADGRA3, AURKAIP1, HOXB5, PGRMC2, LARP4, PRXL2C, NUP214, AKAP9, AC013394.1, KIF15, DSTYK, ENSG00000229390,
AL645939.4, HELB, LINC02525, GAS6-DT, ENSG00000213904, RAP2B, FAM21EP, EML3, SH2B3, CDIPTOSP, UBXN10-AS1, ICA1, EXOC3L1, ENSG00000248278, NFKBIA, PLPP5, CAD, SSR1, PTGS2, MYB, TNFSF12-TNFSF13, CILP, HCG27, TMX3, CD276,
ENSG00000233661, WDR62, TIPE1, ENSG00000279073, CDC20, ARHGEF2, KDM2B, COL21A1, AP3M2, UBAC2, CELF3, RBM27-POU4F3, PELP1-DT, USP15, SRC, EML2, ENSG00000283563, CACNB4, NQO2-AS1, SP3, AC002128.1, AC145285.3, FAM171B, ENSG00000256377, RFX5-AS1,
DLG5, CLN8-AS1, ENSG00000212127, ENSG00000233108, LRSAM1, SLCO5A1, ENSG00000235013, KICS2, MCF2L, ECHDC2, USP39, MAPDA, TBC1D14, TMEM263, RSRP1, HOXA3, PATL1-DT, RNU4ATAC, ZNF568, ACTR6, VPS35, CHD9, MARCHF4, EMILIN2, STOML2,
RIMS3, MCC, AP3S1, SCN8A, PSMB3, CBX1, ILK, AP006623.1, CUL9, IL17RB, GTPBP4, REV1, NECTIN2, C1orf174, AL355482.1, ENSG00000251322, AC087752.3, ENSG00000238166, DENND4B, ACY1, ENSG00000254111, CBR3-AS1, C1orf216, MCRIP2, LNCMB1,
DZIP1L, CRTC3, ANAPC5, KANSL1-AS1, DPYSL2, TMEM222, JADE3, ENSG00000205105, ELP2, NPY1R, HNRNPH1, LINC02067, WDR26, NUP54, TMEM272, IQUB, FRG1HP, PCGF1, ALAD, PKN3, MSL1, ODF2L, AC027601.3, DST, MECP2,
SOX7, WEE1, LARGE1, TSKU, NEMP1, ENSG00000247317, CAND1, ENSG00000256164, EGR1, FAM167A, TMEM9, PLPP3, STUB1, TGFB3, KLHL8, RNF25, TNNT2, TAOK1, RPL15, TTC23, H3-3A, RUBCN, MIR31HG, CUTC, ZSCAN25,
ASH2L, CADM4, AC128687.2, SPNS1, FABP5P3, ENSG00000116957, DYNC2H1, LOC124900530, KLHL13, LOC101926907, REXO2, DBNDD1, CDHR3, APLP2, KAT8, SEC14L1, LIMA1, RPS12, AC083843.2, RCAN3, AL031432.3, ENSG00000266969, ENSG00000260170, ZNF710, NR2C2,
KDSR, CNIH1, ELK1, ENSG00000257488, AC243585.2, MIR933, ENSG00000279859, ENSG00000231827, ENSG00000226200, Metazoa_SRP, S100A1, ZNF570, OST4, YIF1B, MITD1, EVA1B, H6PD, ENSG00000245526, RP9P, DDRGK1, UACA, HERC2P9, OTUD7B, TEDC2-AS1, CCDC102A,
UTF1, UBE2R2, AL031665.2, PALM2, CUTA, PDE4DIP, ABL1, CCL27, ENSG00000273340, KANSL2, STAC2, NDUFAB1, KCNMA1, CDK19, ZBED8L, MIR34AHG, AL354919.2, KRT19, RAET1G, SP7, LTC4S, ADAM11, CHCHD7, VGLL3, ENSG00000230021,
LINC02166, RASA1, SEC23A, NDUFAF4, AP3M1, COL2A1, BOC, SLC39A2, P2RX4, ENSG00000280394, AC021491.4, DNAJB12, EFCAB14, CASTOR3P, EDC4, HERC4, WDR59, AL118556.1, ENSG00000271200, SMG1P3, RNA5SP492, MIATNB, ALDH3B2, PAK1, PAFAH1B1,
SMAD7, ENSG00000273189, NRAS, CYP1B1, TMTC3, ITGA2, ENSG00000241990, COQ10A, ATM, C6orf62, SUMO2, ZNRF2, ZNF768, HSD17B12, CDC20-DT, PUM1, FENDRR, MRPS2, PDGFRA, DPY19L3, COLEC12, HDAC7, AC114489.1, SYT16, CAPN1-AS1,
TRIM35, BCL2L2-PABPN1, TSPAN4, ESAM, PDCD2L, SLC18A3, HECW1, ENSG00000227195, RBM10, MAX, FBXO46, FUT4, GRAMD2B, PSMC2, MPPE1, EIF3D, RUVBL2, LAMTOR2, LOC101929494, EXOSC9, ZNF280C, NEDD8, H1-9P, DZIP1, STK24,
TFDP1, COL8A2, SRSF10, RGS9BP, ENSG00000272617, VPS25, BCAN, PIMREG, NFE2L2, CPPED1, CLNS1A, STX5, AL049597.2, LINC02643, ZNF524, KIAA1586, ENSG00000283224, HOXA7, NPAS3, SEPTIN1, CCDC175, TOX4, AUTS2, BCR, OXTR,
SQSTM1, PURA, SNX33, KAT2B, ENSG00000231294, HRK, MED23, JARID2-AS1, FAAH, CRYL1, GLS2, ZSCAN2, FAXDC2, DDX6, ACCS, CCDC88C, AP000757.2, EPB41L2, ELAVL2, DAP3, APBB1, AC097358.2, MOCS1, CAPRIN1, KCNJ2,
G3BP2, TRIM9, COLQ, CERCAM, CSRNP1, CHD1, PRELID3A, ENSG00000279306, BOP1, TERF2, SDHAP3, RANBP10, LINC02777, PRXL2B, YTHDF2, ST6GAL1, ATG12, VMA22, SHISA8, ENSG00000230910, ZSCAN16-AS1, UNC50, COL4A1, RNVU1-23, CARS1,
GNPNAT1, TMEM170A, POLK, WDFY3-AS2, LHFPL2, AC025287.2, FAM131B-AS2, TUBA1C, CCDC194, LINC01574, GRAMD1C, RAE1, TAF5, AL162231.2, SNHG11, GATAD2B, GNAQ, BHLHE40, RASGRP3, FIBP, GJA5, CEP164, SF3A3, AC005392.3, SNORD49A,
ATG3, WBP2, CAMKK1, PHGDH, NFATC1, ACTMAP, AC078846.1, CRYBG2, ENSG00000156273, PKNOX2-DT, LETMD1, SLCO3A1, WIF1, PIWIL4, RPS5, LINC02076, STX4, BEND4, CLK2, VPS26B, CRISPLD1, ZNF160, GRP, AC012560.1, AC134349.1,
LIFR, AC008759.3, LIG1, ZNF558, TBX6, LOC101927822, ENSG00000226133, CERT1, AC026202.3, ETV1, SLC43A2, PRSS35, CALM2, BAK1, AP004609.3, TMSB4X, PIGO, LPAR3, HMGA2-AS1, SMC4, IFNGR2, BAZ1B, AL109811.4, LHFPL3, AHCYL2,
ITGA3, ROM1, ENSG00000181222, TMCC3, SORBS3, LOC105372165, PPP2R2D, DDX39B-AS1, AC008438.2, SLC26A11, IGF2BP3, RELA, PRSS23, BAG6, CCNT2, STXBP1, RAD21, FKBP7, SZT2, IFFO1, VIRMA-DT, SVIP, AHNAK, SPATA17, ME2,
ERCC5, ZNF529, PTPN21, INHBE, JUN, TCP11L2, SRSF11, FNIP1, TMEM161A, MYO15B, AGO3, ALDH16A1, AL596094.1, LCN8, RUFY1, ZNF461, TSPAN12, MTRF1, TRIM16L, SELENOF, ZNF407-AS1, BHLHE41, DGKA, AL390294.1, QPRT,
ZNF225, SLC11A1, FGFR4, ENSG00000277922, LARS1, STOX1, MARVELD1, VPS28, MXD4, AHI1-DT, TMEM243, USP2-AS1, ENSG00000228620, MCCC2, CRTC1, TBCB, KIFC1, NAGK, EPDR1, ZZZ3, BAIAP2-DT, AMER2, CLN3, ENSG00000225302, AC117394.2,
RN7SKP273, BCO2, ITPR3, MED18, SLC39A3, JPH3, HOXB-AS3, AIP, PPP1R12B, ENSG00000276185, SNRNP70, ENSG00000259060, MIR5700, AL139288.1, PA2G4, ENSG00000239256, CDK16, CAMK4, TXNDC12, MIR193BHG, UTS2B, SLC25A42, SLC44A4, LINC00853, MIR378H,
RAPGEF5, PPARGC1B, RPS19BP1, EIF2AK3, ZBED6, LPCAT1, ENSG00000246560, RAVER2, EIF2A, LDB1, AC018690.1, ENGASE, PLEKHO1, LOC124900275, HOPX, LOC101929718, LNCEGFL7OS, MSL2, LINC01012, ZSCAN5A, NFX1, AC010997.3, OSTN, AL031848.2, FBLN1,
SHOX2, THAP1, TMEM59L, USP49, AC002310.2, RSPH14, ITGB6, S100A2, AVIL, UROD, AGBL5, FBXO9, NSUN6, RNU6-338P, SH3BP5L, NOTCH1, ENSG00000270780, NOP16, UBE2Q1, RIPOR1, DCAF4, RABGAP1, TXNDC2, HELQ, RBMS2,
RN7SL832P, CDCA3, ENSG00000231304, JMJD7, KLF6, RTN4RL1, BMP2K-DT, AC108134.2, RASSF7, CCNDBP1, DKFZP434A062, DENND1B, MMP25, ENSG00000278864, AC132872.1, AC068831.6, RDH13, SETD3, SLC25A6, LINC02366, HLCS, ENSG00000224535, RPS27A, FSTL1, EXOC6B,
LINC01336, RAB11A, AL121970.1, PSENEN, SLC38A9, MFN1, NSMCE4A, PCDHGC3, WDR45, EPS8L2, ERC2, MRPL45, ENSG00000158169, IFT25, STARD8, ENSG00000272647, SDC2, KLRK1-AS1, LNX2, ENSG00000185168, OARD1, ARHGEF7, SPIN3, RNASEH1-DT, XNDC1N,
TCAM1P, ENSG00000277311, ENSG00000248996, AL359878.1, KLHDC8A, RNU6-470P, PPP1R3D, DNAH14, ZC3H13, ADCY6-DT, OGFR, ENSG00000266891, KCNC4, AC099343.2, ABTB2, TRA2A, EIF2AK4, LRRC37A5P, ITPRIP, RPL38, FBXO24, ILRUN-AS1, KLF4, ENSG00000120709, TMEM184A,
C2orf92, PPP3CA, HNF1B, MED1, SNTB2, DEPDC5, EMC4, ZNF837, GLI2, SPTSSB, SNCB, CCDC24, LINC01778, ZNF790, CAPN2, AC090753.1, SAP30L-AS1, ZNF827, NOM1, GRM3, LRRC28, PFKL, IP6K3, ENSG00000225675, SLC71A1,
CERK, BCOR, VPS45, GEN1, GNG12-AS1, SLC4A5, AC004241.4, SOCS1, CNNM4, AC007881.3, RNU2-37P, AC091053.1, LOC100130612, AC004908.2, GADD45GIP1, PON2, BCL3, STK11, AP006621.1, PPT2-EGFL8, LHFPL4, FBXL9P, HAGHL, NASP, ENSG00000273015,
LOC124900256, CEP85L, IGFBP6, ZFYVE9, HLA-A, OTUB1, ADHFE1, ACBD5, NINJ2-AS1, ENSG00000259784, ZNF215, PMVK, EIF2B5, ARV1, FBXL19-AS1, LOC101927572, BST2, MBOAT2, PEX12, LCMT2, RPL10, KCNA2, CBLL1, HAND2-AS1, PRR35,
IGFLR1, JPH4, SOX18, CDK5RAP1, RPLP0, AKT2, ZNF284, ABL2, ZMYND19, NDST4, PTPRJ, CTPS2, CYRIB, CETN3-AS1, ENSG00000226355, NBPF1, PRKD2, BUB3, SBF2, LAMA5, NDUFB1, ATP8B2, AC018730.1, CCDC174, CLCN6,
ASF1A, RNU1-8P, PTMA, CREBRF, CD79B, DARS2, GNAI2, PFDN1, MIR1538, KCNIP3, PGF, RNF145, TULP3, GRAMD1A, ENSG00000250061, ABCC10, TRPC1, BMPR1A, RNF43, ENSG00000272259, AQP1, ENSG00000261416, LOC124900270, TRAM2, USP25,
MIR25, SF3B1, ZNF677, CZIB, CAV1, HAP1, TJP2, LASP1, URAHP, APTX, PRDM4, PITPNA, ENSG00000279174, PACRGL, TMEM263-DT, LINC01508, MIR6790, TPRG1LP1, CDH17, PDPK1, SNORA13, ZNF236, PDE2A, USP2, KPNB1,
ENSG00000241146, E4F1, FXR2, PARP12, VWA5B1, FLNA, RHOH, PTCH1, SELENOW, CCDC87, SLC25A45, DNAH3, TRIM6, MCL1, KCNJ8, DAPK2, HNRNPD, BRD3OS, APLN, ANKMY2, ENSG00000249967, STAMBP, AC053503.5, TSPAN31, HOXA-AS3,
TOMM40, ENSG00000215478, FYRD1, CRY1, LINC01003, SHISA5, WDR27, TRIM29, MRTFA, ENSG00000262703, MLEC, AC005486.1, AHCY, CFAP119, SLC2A1-DT, ENSG00000277542, THTPA, ENSG00000274864, ARHGEF1, ASPG, ARHGEF6, MOSMO, KIF18B, USP38-DT, AC025810.1,
IGFALS, B3GNT5, CCND2, ENSG00000273537, MTPN, GORASP2, SPX, HMCES, AC010223.1, SH3YL1, POLE4, ZNF600, PTGIR, AC091736.1, MEF2D, TRIM44, CDKL1, ESRRB, GALNT13, C2orf69, RDH10-AS1, ARAP2, BCL7B, RUFY4, IRF9,
ETV4, SIRT1, LMTK3, AC016526.4, SNORA7A, FOXF2, CLEC2D, ZNF786, RABGAP1L-DT, CHKB-CPT1B, CCND2-AS1, RANBP3-DT, EHMT1, PLCG1-AS1, SUCLG2-DT, SCAND1, HEY1, RIMS1, RHOC, KDM1A, BRINP2, CACYBP, MEX3C, ARHGAP31, RNF111,
TRIM13, AC008763.1, FAM86GP, CSNK1G1, ZFHX4-AS1, MAPK1IP1L, ADGRV1, ENSG00000206145, BCL2, GPX4, TRIP6, MGP, VPS13C, CCDC92, DGKZ, CISH, SUGT1, SLC25A14, DENND3, MIR4254, NDEL1, ENSG00000278966, ENSG00000259088, ENSG00000274269, CPT1C,
SLC7A6, MARCHF6, LHX9, WASHC2A, LINC02724, SGSM2, USP13, SCAMP5, ENSG00000239641, TIAM1, CPTP, SPINK2, ENSG00000266913, SETBP1, ATP6V1B1, IRX5, BTG1, CCNB2, DPP9-AS1, CIRSR, STARD13, HLA-DPA1, ZNF527, AC007686.3, NDUFV1-DT,
PLEKHA5, ENSG00000235354, PRRC2B, ZNF585B, SPMIP4, RAMP1, PIGM, EEF1AKMT2, ZNF425, PLIN3, ZFP28-DT, FBN1-DT, LINC01547, RASA4, GOLGA8B, CCNJL, ENSG00000283580, TCEAL4, ENSG00000260657, MCM3, HSP90AB1, FKBP15, GLOD4, AC027682.5, TOB2,
CHP2, MAP4K1-AS1, DRG1, CFAP251, EIF4G2, ACADVL, LINC01779, TARDBP, UBR7, AL133551.1, GRAMD2A, STMP1, RBM5, ENSG00000275613, STOML3, PRPSAP2, NSD3, FLJ30679, DLX4, ADNP-AS1, TIMM44, ENSG00000258311, G6PD, DRD4, ACTG1P25,
TUT4, HAPLN2, PBX4, KBTBD11, PHLDB3, LGI4, ENSG00000196295, NPPB, AC015802.4, MPP1, SLC37A1, PRR29, PIGW, MTF1, ITLN1, AP2A2, ZSWIM4, VDR, PRLHR, LONP1, DEPDC4, PPP1R26-AS1, AC023302.1, CD55, MIR130AHG,
P2RX5, TMEM238, RAC3, RAPGEFL1, ENSG00000225401, DSTN, ZNF205, AK3, LOC124904544, USPL1, UNC5C, SIX5, CCR10, NFATC2, ANO1, ATOSB, RPSAP31, CAGE1, MSH5-SAPCD1, MIR5188, DENND6A, ENSG00000259068, ZMAT5, LTAP1, CSF2RB,
PAIP1, GLUD1, LINC00941, MTCO2P20, ENSG00000273025, SELENOT, FBRS, LTBP4, RRAGD, GH1, SLC35F5, CA2, Z99572.1, ARPP19, HIVEP3, SLC23A2, ARSG, KPNA2, LOC124900193, ENSG00000244300, ENSG00000262879, TEX10, UVSSA, EEF1A1P46, GFRA1,
MOB3A, MSH5, SEC23B, ERI1, LIN7B, NKIRAS1, RPL23AP79, ENSG00000267047, SRP14, PPP1R12A-AS1, ZBTB1, NUS1, LRRC4B, MAPK14, MAGI3, CELSR3, GJD2, NCOA2, ZNF843, MILIP, ATF5, PPP4R4, RHEB, HPDL, KCNK12,
CAPN1, APP-DT, RASIP1, TMEM135, TM7SF3, ENSG00000225463, CCDC192, DISC1, ZC3H6, KLRG2, GAS7, ENSG00000225413, SAMD4A, TIGD1, AC015813.4, ATPAF2, AF213884.3, F11R, AC011500.3, MTHFSD, CLCN3, RDM1P5, DUSP3, BIRC3, PPP2R5C,
ENSG00000256948, SPACA9, TUBGCP6, AP4B1, AC090527.3, WRAP73, BICRA-AS2, PBX3, HSD3B7, ENSG00000223398, MIGA2, CDC42, CPOX, AL663074.1, CDC45, AC068473.5, RNF32, ATE1, GTF3C6, ENSG00000276233, PHC3, SYCP2L, ZNF45, CACNG6, ENSG00000250629

Factor: ZNF467 (zinc finger protein 467)
